Organism: Homo sapiens
Source: Enrichr library Rare Diseases AutoRIF Gene Lists
Set type: genes associated with a disease
Resource: https://amp.pharm.mssm.edu/geneshot/

Genes (179):
ABO, ADM, ADRB1, ADRB2, AHR, ALOX5, ARF1, ARNT, BCHE, BCL2, BCL2L13, BCR, BDNF, BMAL1, BNIP3L, BPI, C1D, C2, C3, C5, C6, C7, CA2, CAPS, CASP1,
CASP8, CAST, CAV1, CCL1, CCL11, CCL19, CCL2, CCL3, CCL4, CCL5, CCR1, CCR2, CCR5, CCR7, CCR8, CCS, CD14, CD2, CD38, CD4, CD46, CD47, CD83, CD86, CEACAM1,
CEACAM5, CIC, CIITA, COIL, CPE, CSK, CTNNB1, CTRL, CXCL10, CXCL11, CXCL2, CXCL8, CXCL9, CXCR4, DEFB106A, DNM1L, ECD, EGF, EIF2AK2, EIF4E, ELK1, EPCAM, F12, F2, FAS,
FASN, FIS1, FRY, FUNDC1, FURIN, GAA, GAL, GAPDH, GBF1, GGT1, GRB2, GZMB, HDAC6, HLA-B, HP, HRC, ICAM1, IFIH1, IFIT1, IFIT2, IFIT3, IFIT5, IFITM1, IKBKE, IL10,
IL11, IL1B, IL6, INA, IRF3, IRF7, KIT, LAT, LIF, LPL, LPO, MAK, MAL, MARCO, MAVS, MFF, MIP, MLN, MNT, MPL, MSC, MT4, MX1, MYC, NGF,
NLRP3, NOS2, NPS, NR4A1, OPA1, OSM, PAM, PBK, PCSK6, PGF, PHB2, PI3, PINK1, POLE, POMC, PREP, PTEN, RAG2, REN, RHOA, RIGI, RIPK2, RSAD2, SARS1, SCT,
SESN2, SIRT2, SNAP29, SPN, STAT1, STAT2, STX17, TAP1, TAP2, TAT, TBK1, TCF3, THPO, TLE5, TLR2, TLR3, TLR7, TNF, TRAF2, TRIM6, TRPV1, TSLP, TUB, TUFM, TYK2,
TYR, ULK1, VIP, VIT

Set: Parainfluenza virus type 3
